microRNA set: carbohydrate derivative binding
Species: Homo sapiens
Database: miEAA, miRPathDB GO Molecular function mature

microRNAs (69):
hsa-let-7b-5p, hsa-miR-1-3p, hsa-miR-1-5p, hsa-miR-100-5p, hsa-miR-101-3p, hsa-miR-101-5p, hsa-miR-103a-3p, hsa-miR-107, hsa-miR-1233-5p, hsa-miR-125a-5p, hsa-miR-125b-5p, hsa-miR-126-3p, hsa-miR-1296-5p, hsa-miR-133b, hsa-miR-145-5p, hsa-miR-148a-3p, hsa-miR-149-5p, hsa-miR-152-3p, hsa-miR-155-5p, hsa-miR-15a-5p, hsa-miR-15b-5p, hsa-miR-16-5p, hsa-miR-186-5p, hsa-miR-18a-5p, hsa-miR-192-5p,
hsa-miR-193b-3p, hsa-miR-195-5p, hsa-miR-197-3p, hsa-miR-199a-3p, hsa-miR-199a-5p, hsa-miR-19a-3p, hsa-miR-203a-3p, hsa-miR-21-5p, hsa-miR-214-3p, hsa-miR-215-5p, hsa-miR-218-5p, hsa-miR-221-3p, hsa-miR-222-3p, hsa-miR-26a-5p, hsa-miR-2909, hsa-miR-30a-5p, hsa-miR-324-3p, hsa-miR-331-3p, hsa-miR-34a-5p, hsa-miR-34b-3p, hsa-miR-361-5p, hsa-miR-424-5p, hsa-miR-4278, hsa-miR-451a, hsa-miR-4682,
hsa-miR-4683, hsa-miR-484, hsa-miR-497-5p, hsa-miR-503-5p, hsa-miR-518c-3p, hsa-miR-5680, hsa-miR-615-3p, hsa-miR-625-3p, hsa-miR-6716-3p, hsa-miR-6774-3p, hsa-miR-744-5p, hsa-miR-7846-3p, hsa-miR-8077, hsa-miR-877-3p, hsa-miR-92a-3p, hsa-miR-93-3p, hsa-miR-96-5p, hsa-miR-99a-5p, hsa-miR-99b-5p
